# mesonephric duct development (GO:0072177)

Organism: Homo sapiens
Source: miEAA, GO Annotations indirect mature

microRNAs (99):
- hsa-miR-6722-3p
- hsa-miR-548c-5p
- hsa-miR-4300
- hsa-miR-548o-5p
- hsa-miR-451a
- hsa-miR-548j-5p
- hsa-miR-6792-3p
- hsa-miR-4763-3p
- hsa-miR-4688
- hsa-miR-548d-5p
- hsa-miR-548bb-5p
- hsa-miR-548au-5p
- hsa-miR-548ad-5p
- hsa-miR-4704-3p
- hsa-miR-6754-5p
- hsa-miR-4644
- hsa-miR-548as-5p
- hsa-miR-548aq-5p
- hsa-miR-26b-5p
- hsa-miR-6827-5p
- hsa-miR-7107-5p
- hsa-miR-920
- hsa-miR-128-3p
- hsa-miR-324-5p
- hsa-miR-6090
- hsa-miR-8084
- hsa-miR-484
- hsa-miR-6770-3p
- hsa-miR-377-3p
- hsa-miR-6743-5p
- hsa-miR-4278
- hsa-miR-6789-5p
- hsa-miR-1207-5p
- hsa-miR-559
- hsa-miR-93-5p
- hsa-miR-5192
- hsa-miR-3914
- hsa-miR-6836-5p
- hsa-miR-6730-3p
- hsa-miR-127-5p
- hsa-miR-615-3p
- hsa-miR-412-3p
- hsa-miR-3620-3p
- hsa-miR-486-3p
- hsa-miR-106b-5p
- hsa-miR-3681-3p
- hsa-miR-8485
- hsa-miR-548am-5p
- hsa-miR-200c-3p
- hsa-miR-6726-5p
- hsa-miR-20a-5p
- hsa-miR-548y
- hsa-miR-4441
- hsa-miR-6824-5p
- hsa-miR-548a-5p
- hsa-miR-548w
- hsa-miR-21-5p
- hsa-miR-4270
- hsa-miR-548b-5p
- hsa-miR-4292
- hsa-miR-6791-5p
- hsa-miR-4787-5p
- hsa-miR-4467
- hsa-miR-548i
- hsa-miR-1909-3p
- hsa-miR-548ap-5p
- hsa-miR-6749-3p
- hsa-miR-6777-3p
- hsa-miR-548ar-5p
- hsa-miR-429
- hsa-miR-6085
- hsa-miR-504-5p
- hsa-miR-4306
- hsa-miR-216a-3p
- hsa-miR-548ay-5p
- hsa-miR-2277-3p
- hsa-miR-185-5p
- hsa-miR-3667-3p
- hsa-miR-6813-5p
- hsa-miR-6083
- hsa-miR-548ak
- hsa-miR-1234-3p
- hsa-miR-4691-5p
- hsa-miR-5580-3p
- hsa-miR-8065
- hsa-miR-4462
- hsa-miR-190a-3p
- hsa-miR-5591-5p
- hsa-miR-6721-5p
- hsa-miR-548h-5p
- hsa-miR-200b-3p
- hsa-miR-6132
- hsa-miR-17-5p
- hsa-miR-888-3p
- hsa-miR-548ab
- hsa-miR-548ae-5p
- hsa-miR-3192-5p
- hsa-miR-5011-5p
- hsa-miR-6820-5p
